# positive regulation of fructose 1,6-bisphosphate metabolic process

Organism: Bos taurus
Source: Gene Ontology annotations
Aspect: biological process
Evidence codes: IEA electronic annotation

Any process that increases the rate, frequency or extent of fructose 1,6-bisphosphate metabolism. Fructose 1,6-bisphosphate metabolism is the chemical reactions and pathways involving fructose 1,6-bisphosphate, also known as FBP. The D enantiomer is a metabolic intermediate in glycolysis and gluconeogenesis.

Genes annotated directly (1):
- IFNG (interferon gamma): involved in, IEA

Identifier: GO:0060552
Parent terms: is a positive regulation of phosphorus metabolic process
Regulates: positively regulates fructose 1,6-bisphosphate metabolic process
